# hypogonadotropic hypogonadism 17 with or without anosmia

Organism: Homo sapiens
Source: GenCC gene-disease validity submissions

Genes (1):
- SPRY4 (sprouty RTK signaling antagonist 4): limited (autosomal dominant, Ambry Genetics); limited (unknown, Labcorp Genetics (formerly Invitae)) PMID:282718 PMID:23643382; moderate (autosomal dominant, PanelApp Australia) PMID:23643382

Identifier: MONDO:0014102
